# methylated-DNA-[protein]-cysteine S-methyltransferase activity

Organism: Candida albicans SC5314
Source: Gene Ontology annotations
Aspect: molecular function
Evidence codes: IEA electronic annotation

Catalysis of the reaction: DNA (containing 6-O-methylguanine) + (protein)-L-cysteine = DNA (without 6-O-methylguanine) + protein S-methyl-L-cysteine.

Genes annotated directly (1):
- CAALFM_CR10000CA (uncharacterized protein): enables, IEA

Identifier: GO:0003908
Synonyms: DNA-6-O-methylguanine:[protein]-L-cysteine S-methyltransferase activity; MGMT
Parent terms: is a S-methyltransferase activity; is a protein methyltransferase activity
